# Ethanol Catabolic Process (GO:0006068)

Organism: Homo sapiens
Source: Enrichr library GO Biological Process 2026
Set type: genes annotated to a Gene Ontology biological process
Resource: http://www.geneontology.org/

Genes (9):
- ACSS1 (acyl-CoA synthetase short chain family member 1)
- ACSS2 (acyl-CoA synthetase short chain family member 2)
- SULT1A1 (sulfotransferase family 1A member 1)
- SULT1A2 (sulfotransferase family 1A member 2)
- SULT1A3 (sulfotransferase family 1A member 3)
- SULT1B1 (sulfotransferase family 1B member 1)
- SULT1C4 (sulfotransferase family 1C member 4)
- SULT1E1 (sulfotransferase family 1E member 1)
- SULT2A1 (sulfotransferase family 2A member 1)
